GOBP_NUCLEOSIDE_METABOLIC_PROCESS
Mus musculus, MSigDB 2026.2.Mm, GO biological process

nucleoside metabolic process

Exact source: GO:0009116

Members (57):
- Acp3 (acid phosphatase 3)
- Ada (adenosine deaminase)
- Adal
- Adi1 (acireductone dioxygenase 1)
- Adk (adenosine kinase)
- Adss1 (adenylosuccinate synthase 1)
- Ahcy (S-adenosylhomocysteine hydrolase)
- Ahcyl1 (S-adenosylhomocysteine hydrolase-like 1)
- Ahcyl2 (S-adenosylhomocysteine hydrolase-like 2)
- Ak1 (adenylate kinase 1)
- Apip (APAF1 interacting protein)
- Aprt (adenine phosphoribosyl transferase)
- Bloc1s6 (biogenesis of lysosomal organelles complex-1, subunit 6, pallidin)
- Cad (carbamoyl-phosphate synthetase 2, aspartate transcarbamylase, and dihydroorotase)
- Cda (cytidine deaminase)
- Cdk1 (cyclin dependent kinase 1)
- Dck (deoxycytidine kinase)
- Dctd (dCMP deaminase)
- Dera (deoxyribose-phosphate aldolase)
- Dguok (deoxyguanosine kinase)
- Dnph1 (2'-deoxynucleoside 5'-phosphate N-hydrolase 1)
- Dpyd (dihydropyrimidine dehydrogenase)
- Dtymk (deoxythymidylate kinase)
- Enoph1 (enolase-phosphatase 1)
- Enpp4 (ectonucleotide pyrophosphatase/phosphodiesterase 4)
- Fzr1 (fizzy and cell division cycle 20 related 1)
- Gda (guanine deaminase)
- Gnmt (glycine N-methyltransferase)
- Hprt1 (hypoxanthine phosphoribosyltransferase 1)
- Icmt (isoprenylcysteine carboxyl methyltransferase)
- Macrod1 (mono-ADP ribosylhydrolase 1)
- Macrod2 (mono-ADP ribosylhydrolase 2)
- Mri1 (methylthioribose-1-phosphate isomerase 1)
- Mtap (methylthioadenosine phosphorylase)
- Mtrr (5-methyltetrahydrofolate-homocysteine methyltransferase reductase)
- Nt5c1a (5'-nucleotidase, cytosolic IA)
- Nt5c1b (5'-nucleotidase, cytosolic IB)
- Nt5c2 (5'-nucleotidase, cytosolic II)
- Nt5c3 (5'-nucleotidase, cytosolic III)
- Nt5e (5' nucleotidase, ecto)
- Nudt1 (nudix hydrolase 1)
- Oard1 (O-acyl-ADP-ribose deacylase 1)
- Pgm2 (phosphoglucomutase 2)
- Pnp (purine-nucleoside phosphorylase)
- Pnp2 (purine-nucleoside phosphorylase 2)
- Ptgdr (prostaglandin D receptor)
- Qng1 (Q-nucleotide N-glycosylase 1)
- Tk1 (thymidine kinase 1)
- Tk2 (thymidine kinase 2, mitochondrial)
- Tymp (thymidine phosphorylase)
- Uox (urate oxidase)
- Upb1 (ureidopropionase, beta)
- Upp1 (uridine phosphorylase 1)
- Upp2 (uridine phosphorylase 2)
- Urad (ureidoimidazoline (2-oxo-4-hydroxy-4-carboxy-5) decarboxylase)
- Urah (urate (5-hydroxyiso-) hydrolase)
- Xdh (xanthine dehydrogenase)
